Disease: optic atrophy
Species: Danio rerio
Database: Alliance of Genome Resources disease annotations
Description: An optic nerve disease that is characterized the death of the retinal ganglion cell axons that comprise the optic nerve.
Identifier: DOID:5723
Synonyms: atrophy of optic disc
Parent terms: is a optic nerve disease; is a Atrophy
Child terms with annotated genes: deafness-dystonia-optic neuronopathy syndrome (3); infantile cerebellar-retinal degeneration (1); spastic ataxia (12); Warburg micro syndrome (5); SPOAN syndrome (1); mitochondrial DNA depletion syndrome 16B (1); Halperin-Birk syndrome (2); episodic mitochondrial myopathy with optic atrophy and reversible leukoencephalopathy (1); PEHO syndrome (2); X-linked mental retardation Gustavson type (1); childhood-onset dystonia with optic atrophy and basal ganglia abnormalities (1); 3-methylglutaconic aciduria type 3 (1); Behr syndrome (1); Hereditary Optic Atrophies (53)
Evidence codes: IEA electronic annotation; TAS traceable author statement

Associated genes (17):
- borcs8 (BLOC-1 related complex subunit 8): implicated via orthology, IEA based on BORCS8 (Hsa)
- caska (calcium/calmodulin dependent serine protein kinase a): implicated via orthology, IEA based on CASK (Hsa)
- caskb (calcium/calmodulin dependent serine protein kinase b): implicated via orthology, IEA based on CASK (Hsa)
- fdxr (ferredoxin reductase): implicated via orthology, IEA based on ARH1 (Sce)
- mcat (malonyl CoA:ACP acyltransferase (mitochondrial)): implicated via orthology, IEA based on MCAT (Hsa)
- mecr (mitochondrial trans-2-enoyl-CoA reductase): implicated via orthology, IEA based on MECR (Hsa)
- mief1 (mitochondrial elongation factor 1): implicated via orthology, IEA based on MIEF1 (Hsa)
- opa1 (OPA1 mitochondrial dynamin like GTPase): implicated via orthology, IEA based on OPA1 (Hsa), Opa1 (Dme), Opa1 (Mmu) | implicated, TAS (ucd16) PMID:40202868
- rpl24 (ribosomal protein L24): implicated via orthology, IEA based on Rpl24 (Mmu)
- sdha (succinate dehydrogenase complex, subunit A, flavoprotein (Fp)): implicated via orthology, IEA based on SDHA (Hsa)
- slc44a1a (solute carrier family 44 member 1a): implicated via orthology, IEA based on SLC44A1 (Hsa)
- slc44a1b (solute carrier family 44 member 1b): implicated via orthology, IEA based on SLC44A1 (Hsa)
- snf8 (SNF8 subunit of ESCRT-II): implicated via orthology, IEA based on SNF8 (Hsa)
- ssbp1 (single-stranded DNA binding protein 1): implicated via orthology, IEA based on SSBP1 (Hsa)
- tbce (tubulin folding cofactor E): implicated via orthology, IEA based on TBCE (Hsa)
- wfs1a (Wolfram syndrome 1a (wolframin)): implicated via orthology, IEA based on WFS1 (Hsa)
- wfs1b (Wolfram syndrome 1b (wolframin)): implicated via orthology, IEA based on WFS1 (Hsa)

Further genes annotated to more specific terms (75):
aco2, afg3l2, ankfy1, antxr1a, antxr1b, antxr1c, antxr1d, apoa4a, apoa4b.1, apoa4b.2, apoa4b.3, cep290, chp1, cisd2, coq4, dnm1l, ephx1, ephx5, fdx2, ift54, igf1, iqcb1, kif1ca, klc2, mars2,
mt-atp6, mt-nd1, mt-nd2, mt-nd3, mt-nd4, mt-nd4l, mt-nd5, mt-nd6, mtpap, nkx6-2, nphp1, nphp4, nr2f1a, nr2f1b, opa3, parla, parlb, polg2, prickle3, prps1a, prps1b, prpsap1, prpsap2, rab18a, rab18b,
rab3gap1, rab3gap2, rbmx, rdh12, rpgrip1, rtn4ip1, sacs, sdccag8, sec31a, sec31b, sod2, tbc1d20, timm13, timm8a, timm8b, tmem126a, tmem218, tp53, tuba8l2, vamp1a, vamp1b, wdr19, yme1l1a, yme1l1b, znhit3
